# voluntary musculoskeletal movement

Organism: Macaca mulatta
Source: Gene Ontology annotations
Aspect: biological process
Evidence codes: IEA electronic annotation

The movement of an organism or part of an organism using mechanoreceptors, the nervous system, striated muscle and/or the skeletal system that can be controlled at will.

Genes annotated directly (2):
- MAP1A (microtubule associated protein 1A): involved in, IEA
- VTI1A (vesicle transport through interaction with t-SNAREs 1A): involved in, IEA

Identifier: GO:0050882
Parent terms: is a musculoskeletal movement
